GO term: chemoattraction of dopaminergic neuron axon
Species: Homo sapiens
Database: Gene Ontology annotations
Description: The process in which a dopaminergic neuron growth cone is directed to a specific target site in response to an attractive chemical signal.
Identifier: GO:0036516
Synonyms: chemoattraction of DA axon; chemoattraction of dopaminergic axon
Parent terms: is a chemoattraction of axon; part of dopaminergic neuron axon guidance
Aspect: biological process
Evidence codes: ISS sequence or structural similarity

Genes annotated directly (1):
- WNT7B (Wnt family member 7B): involved in, ISS
